microRNA set: central nervous system development
Species: Homo sapiens
Database: miEAA, miRPathDB GO Biological process mature

microRNAs (64):
- hsa-miR-223-3p
- hsa-miR-146a-5p
- hsa-miR-133b
- hsa-miR-138-5p
- hsa-miR-494-3p
- hsa-miR-155-5p
- hsa-miR-181a-5p
- hsa-miR-130b-3p
- hsa-miR-96-5p
- hsa-miR-206
- hsa-miR-451a
- hsa-miR-200a-3p
- hsa-miR-708-5p
- hsa-miR-663a
- hsa-miR-200b-3p
- hsa-miR-4467
- hsa-miR-33b-5p
- hsa-miR-1471
- hsa-miR-152-3p
- hsa-miR-1181
- hsa-miR-31-5p
- hsa-miR-5003-5p
- hsa-miR-224-5p
- hsa-miR-125a-5p
- hsa-miR-128-1-5p
- hsa-miR-221-3p
- hsa-miR-6872-5p
- hsa-miR-125b-5p
- hsa-miR-101-3p
- hsa-miR-126-3p
- hsa-miR-518c-3p
- hsa-miR-518a-3p
- hsa-miR-429
- hsa-miR-29b-3p
- hsa-miR-22-3p
- hsa-miR-148a-3p
- hsa-miR-518d-3p
- hsa-miR-205-5p
- hsa-miR-21-5p
- hsa-miR-130a-3p
- hsa-miR-6806-5p
- hsa-miR-185-5p
- hsa-miR-6740-5p
- hsa-miR-199a-5p
- hsa-miR-2355-3p
- hsa-miR-448
- hsa-miR-18a-5p
- hsa-miR-744-5p
- hsa-miR-34a-5p
- hsa-miR-200c-3p
- hsa-miR-326
- hsa-miR-30c-5p
- hsa-miR-9-3p
- hsa-miR-203a-3p
- hsa-miR-34c-5p
- hsa-miR-9-5p
- hsa-miR-144-3p
- hsa-miR-135a-5p
- hsa-miR-145-5p
- hsa-miR-378a-3p
- hsa-miR-29a-3p
- hsa-miR-218-5p
- hsa-miR-301b-3p
- hsa-miR-1-3p
